Dmbx1
Mus musculus (genes given as human orthologs), Harmonizome dataset JASPAR Predicted Mouse Transcription Factor Targets 2025

diencephalon/mesencephalon homeobox 1. This gene encodes a member of the bicoid sub-family of homeodomain-containing transcription factors. The encoded protein acts as a transcription factor and may play a role in brain and sensory organ development. Two transcript variants encoding distinct isoforms have been identified for this gene. [provided by RefSeq, Jul 2008] (NCBI Entrez Gene Database, 127343)

Link: https://ncbi.nlm.nih.gov/gene/140477
Set type: transcription factor
Association: target gene-transcription factor associations predicted using known transcription factor binding site motifs
Measurement: association by computational motif search

Genes (761):
PRAMEF7, DEFA6, VN1R5, SYCP3, OR5P2, EIF1AY, OR8K3, PRL, CWC22, SPIN2B, OR4C15, ALYREF, MRGPRX1, OR5B3, MSANTD5, CD300LF, SPOP, OR7E24, IFNA7, OR7A17, OR5H15, FBXW12, PHF11, CDC5L, CLDN34,
OR2AG2, TAS2R14, PRSS2, OR8G5, ZNF429, OR5D18, CYP4F12, OR14A2, OR2T5, ZNF34, KLK1, RNASE3, ZRSR2, TCL1B, OR5AN1, ZNF724, SERPINB6, SSX4B, SULT2A1, CHIA, ARTN, POTEA, RDH16, OR10A3, OR7G2,
TAS2R10, FPR2, REG1B, SLC22A9, TCP10L, KLRC1, GBP6, PRR18, SENP7, CDCA7L, ARB2A, RBM25, PGLYRP1, OR4A16, NLRP4, SLCO1A2, OR4C46, ARID1B, VN1R4, OR5AL1, DNAH5, OR10AG1, UGT1A3, NKAP, OR10Q1,
SERPINA3, MAGEA10, GSDMC, OR4C12, ZNF845, LILRB5, ASDURF, RBMY1D, KDM4C, GAL3ST3, POLR3B, SERPINA2, PCDHB4, FRRS1, RNF19A, KRTAP4-5, ARL15, TMEM191B, KHDC1L, OR5D14, OR4C45, OR10Z1, OR6A2, LY6S, LHPP,
NUP85, KRTAP10-11, MPZ, KCNH8, OR8U3, OR7G1, OR8D1, GZMB, AP2M1, OR10X1, OR11H4, BRINP3, OR6C1, HBQ1, BCCIP, NLRP1, PM20D1, TAS2R13, PARPBP, TCEAL6, GABRR3, IL21, SAP18, SLC60A2, TAB1,
OR5F1, OR2A1, ZCRB1, PPHLN1, SNX3, MBLAC1, OR9I1, OR4D10, ZDHHC12, OR2A14, DCN, ANKHD1, SBDS, TYW1, SNRPC, BRDT, HOMER1, SPAM1, CLEC4C, PCDHGA6, FAM133B, SIRT4, SLCO1B1, FBXW9, ABCA4,
FGF10, POLR1B, DCUN1D1, SERINC4, KLK12, OOSP1, HSD3B1, GPR65, FAM181B, SIRPB1, RNASE12, OR4C11, USP48, OR7G3, BUB3, TSPAN32, CYP3A5, TRIM13, ZNF143, DIDO1, PCDHA4, SSU72, ADAM20, AARD, OR56A3,
ZNF7, LGALS3, CCDC178, DMD, NXT2, KRTAP4-3, SLC46A1, APOL3, RNF7, ZNF639, GRHPR, TBC1D21, ZFTRAF1, KIFC2, DUSP6, FAM9B, OR52A5, TULP2, MLIP, EIF4A3, ARL4D, PI16, OR6C6, UTP14C, ATP5F1C,
KNL1, OR5L1, GPC2, SERPINB3, ZNF780A, H2BC13, NONO, TOX4, CASP12, KEL, HIRIP3, ATP10B, PPP1R37, OR52N2, HSD17B6, GABRA6, NAA30, ODAM, TM9SF4, CCL20, TRIM32, CD3E, OR5V1, OR2W1, LOC107987479,
MNDA, UGT1A6, DNAAF6, NUP37, GGT7, SLC25A15, OR56A4, OR5AC2, UROS, OR7D4, SERPINA1, OR9K2, YTHDC2, SLC15A2, SLFN11, DEFB113, GPR141, ZCCHC13, PXDN, OR1B1, BCL2A1, EPYC, BEX4, PGAP3, SLC24A4,
REST, AGR2, LNX1, SPCS3, GPR160, KRTAP1-4, ZNF296, CHORDC1, PSKH1, WDR33, GNAO1, MSANTD4, CIPC, CANX, MRPL30, MIA3, OSBPL11, RB1CC1, SYF2, NUPR2, SENP2, CCT4, UGT1A7, BCL2L14, DYSF,
MMP1, PPP1R9A, KCNK2, SIGLECL1, LSG1, ERCC1, NTAN1, NENF, ZNHIT2, OR5T2, CACNA2D4, ESRRB, OR51F1, MOSPD2, ZNRF1, NRBP1, VRTN, PARD3, STYX, LIMA1, TOPBP1, NUP205, TRIL, OR8K1, ATL3,
OR52P1, NUDT16, PMP22, ASCL4, SMIM40, RBM12B, TMEM42, PRDM10, TNR, CAMLG, DMXL2, FBXL12, CYP2A7, OR1J4, LARP4, TEP1, POLR1E, BCHE, HNRNPL, TSPYL4, ACAD10, EXPH5, TEX51, CES5A, RADIL,
NEGR1, PIKFYVE, METAP2, MYBBP1A, IDI2, USP49, CRCP, ASL, SMPD4, DEPTOR, DDRGK1, WASHC3, ZNF582, PSCA, HM13, ZCCHC9, CEP57L1, TNMD, GPR21, KRTAP13-3, PMVK, OR10G9, UROD, PRPH2, MCTS1,
RPL39, EN1, ARPC2, RPGRIP1, NAT8, GNGT1, SYP, SPINK5, TRIM5, GID8, MTCH2, ITCH, FAM237A, MSL3B, GALP, SLC9A7, NLRP2B, GLUL, PYM1, SNX21, SERPINI2, MRAP, SRSF1, SLC25A14, RBPMS2,
TUBA1B, SCPPPQ1, ABHD11, GINS3, SCFD1, LY6K, EFCAB6, HSPA4L, DEPDC5, PLBD1, SAMD7, OR10W1, CCDC78, SPATA17, STAB2, TCEAL1, ALPK3, HIGD1B, IL6ST-DT, ACD, APOA2, PRPS1L1, FATE1, ZFP57, OR1N1,
DMTN, UGGT2, OR8U1, TMEM276, DBX1, ZCCHC10, NTM, SLC7A8, THYN1, DOHH, ADCYAP1, PYGL, MED24, TTC9C, TERF1, H2AX, CLTA, NAIF1, NME9, ZFP62, THNSL2, OR8H3, LGALS8, OR4C6, ATG13,
IMP4, SNRNP200, KCTD14, HAVCR1, MAB21L1, SMIM7, DNAJC5, ADPGK, NCAPG, ZNF561, ARL9, NDST4, ITPA, OR2AP1, RBM8A, SDHAF1, TTC23, OR4C3, TECRL, NOX3, VWA5A, PSPH, NXPE4, SRSF3, DTX2,
RBM45, ZNF106, BANF2, INO80E, OR52N4, IL17RD, TAF1B, JKAMP, CKMT1B, RXFP1, SMOX, PJA1, TP53INP2, LRRC46, MRPL10, CDK14, OR8D2, MRO, PRXL2C, OR4K5, CREG2, GCNT1, SELENOV, KNSTRN, CCT6A,
RGS20, ATP6V1H, OBP2B, KCTD16, DCTN3, PDGFRA, NUTM1, ELF4, LRRC43, IL31, UBE2S, OR2A5, LYRM9, PPP1CB, YIPF5, TIMM23B, DTD1, NAP1L1, ISCA1, LRIT3, MGAM, NPR2, STAG3, CCM2, SELENOP,
PI4K2B, SH2D5, PLAGL1, PRPF39, KIF17, APOM, CSTA, SUSD5, UNC13D, SELL, TRIM28, DUSP28, LEO1, ABCB5, DPPA4, SLC27A5, NSUN6, RPL29, OR52R1, OR2H1, YTHDC1, DNPEP, LRRC47, PPT1, TTC23L,
MVB12A, SHMT1, H2AC4, SLC35A3, H4C15, NUDT13, RPL27A, LSM4, CAVIN4, METTL8, ASXL2, H2AB2, SLC16A4, KIF13B, TWNK, COXFA4, PHF14, DUSP16, TMT1A, TMEM145, TPGS1, OR10G2, PDIA3, FMR1, EXOSC1,
ZDHHC16, OAS1, SEPTIN3, H2AL3, DCTN6, TAAR9, ZFAND6, VPREB3, PEX6, AATF, SERPINB11, FBXO4, KIFBP, KPNA2, ROBO4, CCDC107, OPRM1, TMEM216, ZKSCAN5, SAP30BP, LRIT2, SF3B6, HAMP, CDK2AP1, NPM2,
UPB1, FPR1, SPNS1, CIROZ, SFXN3, MRPL40, ADH7, WDR20, DEUP1, GLYATL3, PPP2R3C, DCLRE1B, AP4B1, MICU1, CLEC1B, PPM1A, GALE, ERRFI1, RHBG, KNG1, CD47, MTCL3, PHF5A, SERPINB7, CD200R1,
RPLP1, EXTL3, KMT5B, SPATS1, DAND5, MTERF1, UQCRC2, MCHR1, GLYAT, GLB1L3, MAGEC3, TAS2R46, TLE6, PIGF, CRIPT, H2BC4, TAAR8, MSRB2, SLC16A13, SNUPN, SLC22A3, MEP1B, TTC33, SPAG1, ZNF691,
PWWP2B, MAGEB18, RPS9, SPATA31F1, IL11RA, LYRM2, NPRL3, IPO11, PLXNA3, MPP4, CD69, OR4K2, PIN4, ZNHIT3, HHLA1, PNO1, NIBAN1, TES, NHLH2, DDX3Y, MMUT, RNF144B, NLRP9, MOBP, COL13A1,
DEFB105B, NUBPL, HRNR, PEX2, NHERF4, REC8, DNAAF10, B2M, RRP9, PHGDH, ANGEL2, ZBBX, LOC112694756, UGT3A2, PITPNB, OPLAH, NR1H4, OR8A1, CCR2, E4F1, RIOX2, PGP, IBSP, NUFIP2, OR5J2,
OR10AD1, SLC38A1, MTX3, OR8G3, NIPSNAP3A, TEX35, NIF3L1, MARS2, MOB3A, IZUMO4, OR51G1, OR3A1, ZPBP, ACTR5, LACTB2, ACSS2, ACKR5, PRPF38A, SLC26A3, SYT3, MARCHF1, DNAH11, KLF18, GPR75, GPR75-ASB3,
SFT2D1, FABP9, ZNF426, TYMS, ZNF865, OR5K4, NOLC1, HJV, JMJD8, RAB11FIP3, MC2R, OR5P3, HAUS3, ARHGEF19, CPNE2, ARPC3, OR4F17, SNRNP70, PCDHA9, ATG4B, ARHGAP28, ZDHHC6, ACOX1, TEN1, KCNQ1,
SHANK2, CALR, PLA2G3, OR2T7, CYP4V2, UNC93B1, ZNF382, AADACL4, TBC1D19, SPMIP9, KIN, PSD3, PYROXD1, VSNL1, ZFYVE27, TLCD3B, UGT2A2, MDC1, MAP3K19, EBAG9, ACAD9, RABEP2, TEKT2, CRYZ, UBL4A,
ALG3, EEF1AKMT4, PDCD2, LRRC10, CHPF2, FSIP1, WDR24, AQR, OR4C16, ACTR8, FLG2
